# cell adhesion involved in biofilm formation

Organism: Candida albicans SC5314
Source: Gene Ontology annotations
Aspect: biological process
Evidence codes: IMP mutant phenotype

The attachment of a cell to a solid substrate, via cell adhesion molecules, contributing to the formation of a biofilm.

Genes annotated directly (6):
- ALS3 (adhesin ALS3): acts upstream of or within, IMP PMID:20709785
- HAP2 (Hap2p): acts upstream of or within, IMP PMID:40819981
- HAP31 (Hap31p): acts upstream of or within, IMP PMID:40819981
- HAP5 (Hap5p): acts upstream of or within, IMP PMID:40819981
- HWP1 (adhesin factor HWP1): acts upstream of or within, IMP PMID:20709785
- SFP1 (zinc-coordinating transcription factor): acts upstream of or within, IMP PMID:26087243

Further genes annotated to more specific terms (25):
CYR1, RBT5, ALS9, DSE1, VMA11, CUP5, MNT1, ADA2, VMA4, ALS7, ALS5, ALS6, ALS1, MNT2, DEF1, ALS4, ACE2, SPF1, TPK2, ALS2, PGA1, PDE2, MP65, AHR1, RAS1

Identifier: GO:0043708
Parent terms: is a cell-substrate adhesion; part of submerged biofilm formation
Child terms with annotated genes: cell adhesion involved in single-species biofilm formation (22); cell adhesion involved in multi-species biofilm formation (13)
